# forebrain cell migration

Organism: Homo sapiens
Source: miEAA, miRPathDB GO Biological process mature

microRNAs (8):
- hsa-miR-101-3p
- hsa-miR-125a-5p
- hsa-miR-126-3p
- hsa-miR-133b
- hsa-miR-146a-5p
- hsa-miR-191-5p
- hsa-miR-200a-3p
- hsa-miR-9-5p
